Organism: Mus musculus
Source: miEAA, GO Annotations indirect mature

microRNAs (73):
mmu-let-7b-5p, mmu-miR-1188-5p, mmu-miR-1199-5p, mmu-miR-1264-3p, mmu-miR-129-1-3p, mmu-miR-129-2-3p, mmu-miR-129-5p, mmu-miR-1306-5p, mmu-miR-136-5p, mmu-miR-139-5p, mmu-miR-140-5p, mmu-miR-149-5p, mmu-miR-15a-5p, mmu-miR-17-5p, mmu-miR-181a-5p, mmu-miR-184-3p, mmu-miR-1896, mmu-miR-199a-3p, mmu-miR-199b-3p, mmu-miR-19b-3p, mmu-miR-202-5p, mmu-miR-24-3p, mmu-miR-26a-5p, mmu-miR-297a-5p, mmu-miR-297b-3p,
mmu-miR-297b-5p, mmu-miR-297c-5p, mmu-miR-301b-3p, mmu-miR-3064-5p, mmu-miR-3085-3p, mmu-miR-3100-3p, mmu-miR-324-3p, mmu-miR-329-3p, mmu-miR-331-3p, mmu-miR-335-3p, mmu-miR-340-5p, mmu-miR-3470a, mmu-miR-350-3p, mmu-miR-362-3p, mmu-miR-377-3p, mmu-miR-425-5p, mmu-miR-448-3p, mmu-miR-466a-3p, mmu-miR-466d-3p, mmu-miR-466d-5p, mmu-miR-466e-3p, mmu-miR-466f, mmu-miR-466h-5p, mmu-miR-466i-5p, mmu-miR-466j,
mmu-miR-466k, mmu-miR-466l-3p, mmu-miR-466l-5p, mmu-miR-466m-3p, mmu-miR-466m-5p, mmu-miR-466n-5p, mmu-miR-466o-3p, mmu-miR-467b-5p, mmu-miR-467g, mmu-miR-471-3p, mmu-miR-488-3p, mmu-miR-541-5p, mmu-miR-542-3p, mmu-miR-547-3p, mmu-miR-669i, mmu-miR-669j, mmu-miR-669m-5p, mmu-miR-696, mmu-miR-712-5p, mmu-miR-713, mmu-miR-7b-5p, mmu-miR-876-3p, mmu-miR-9-5p

microRNA set: L-glutamate transmembrane transporter activity (GO:0005313)
